Gene list: phospholipid metabolic process
Species: Homo sapiens
Database: Harmonizome dataset GO Biological Process Annotations 2015
Description: The chemical reactions and pathways involving phospholipids, any lipid containing phosphoric acid as a mono- or diester. (Gene Ontology, GO_0006644)
Link: http://amigo.geneontology.org/amigo/term/GO:0006644
Set type: biological process

Genes (280):
PIK3C2B, ALDH5A1, FGF2, GGPS1, PIGL, VAC14, PHOSPHO1, CETP, PIGN, PTEN, PLA2G2A, FDFT1, FITM2, TAFAZZIN, SACM1L, PLA2G4E, PIK3CD, NKX2-1, ANGPTL3, CDIPT, FABP5, PLCB1, PLA2G15, TPTE2, PIK3R6,
INPP4B, PIK3C2G, DPM1, GPAT3, PCSK9, PNPLA3, ETNK1, PDGFRB, PIK3CA, PITPNM3, LYST, LPCAT4, GPAT4, PIK3CB, APOA1, SMPD4, MTMR1, GPD1, INPP4A, MBOAT7, GNPAT, PIK3R5, ENPP7, PAFAH1B1, PNPLA8,
PLAAT4, PIP5KL1, PIP5K1A, IMPA1, NAPEPLD, LPIN2, ATM, APOA2, PIGA, SLC44A2, SMG1, ISYNA1, MPPE1, PLA2G6, IP6K3, PLCG1, INPP5A, HEXB, INPP5D, PIGO, INPP5B, MBOAT1, LCAT, ACHE, LGALS13,
IP6K1, FAR1, MVD, PIGZ, CEPT1, LCLAT1, PGAP2, LPCAT3, MECP2, AGPAT5, PLA2G2E, LPCAT2, PLD2, PIGV, CLN3, SNCA, CSF1R, PIK3R3, CD81, PTDSS2, PLBD1, SYNJ2, GPCPD1, DHDDS, PIGM,
SLC44A3, MTMR2, ABHD5, PON1, SPTLC1, PLA2G1B, SGPP1, PIGY, PLEK, DPM2, PLCE1, PLA2G2D, PLA2G5, SGMS1, PLA2G4F, SMPD3, PLA2G4C, PGS1, PIGC, CDS2, PIP4K2C, MTMR4, PLB1, LPGAT1, SMPDL3A,
LPIN1, PLA2G10, SMPD2, IMPA2, PLD1, AGPAT2, GPAM, PIK3C3, LIPC, PLD3, PLAAT3, INPP5K, DRD2, ARF3, PIP5K1C, PNLIPRP2, BPNT1, PLCB2, OC90, MGLL, PIGP, DGAT1, FITM1, ALOX15, CDS1,
PNPLA2, PEMT, CHAT, PIGB, ABHD3, ACSL6, PI4KA, PIGW, DBI, SERINC1, INPPL1, PLA1A, IDI1, ASPG, SPHK2, ARF1, LPL, PI4KB, TAMM41, HADHA, PIKFYVE, DGKE, ACP6, GPAT2, LPIN3,
ETNK2, SERINC4, CLN8, SELENOI, GPD1L, PNPLA6, PLCG2, SMPD1, MTMR7, PIK3CG, PIP5K1B, SLC27A1, PLCD1, ABHD12, IP6K2, PCYT1A, PIK3R1, SRD5A3, IDI2, PIK3R4, MTMR3, SERINC3, PIGQ, PLA2G4A, PIK3C2A,
MTM1, PMVK, PIGX, PLA2G4D, PISD, AGPAT1, CHPT1, THEM5, MBOAT2, PLSCR1, INPP5J, PIGH, LIPG, PLCH2, LPCAT1, CHKA, CRLS1, FADS1, SLC44A5, SMPDL3B, MTMR14, PPARD, DGAT2, SERINC5, PIK3R2,
PGAP3, PLPP3, PIGU, INPP5E, DOLK, CHKB, PITPNB, DPM3, PLD4, PCYT2, ENPP2, PTDSS1, PIGG, AGPAT3, SPTLC2, PRDX6, GPLD1, SERINC2, PLCD4, SAMD8, PLA2G2F, PLD6, APOA5, INPP5F, BPNT2,
SERAC1, MTMR6, PLA2G3, OCRL, SLC44A4, PLA2G12A, AJUBA, CWH43, PI4K2B, SGMS2, PYURF, SLC44A1, GATA6, MVK, PIP4K2B, SYNJ1, SH3YL1, FIG4, HADHB, PLAA, PTPMT1, PI4K2A, DOLPP1, PIP4K2A, GPX4,
PIGF, AGPAT4, FDPS, INPP1, PCYT1B
